Organism: Homo sapiens
Source: miEAA, NPInter mature

microRNAs (21):
hsa-miR-103a-2-5p, hsa-miR-1264, hsa-miR-1279, hsa-miR-130a-3p, hsa-miR-130b-3p, hsa-miR-142-3p, hsa-miR-148a-3p, hsa-miR-15b-5p, hsa-miR-16-1-3p, hsa-miR-195-3p, hsa-miR-301a-3p, hsa-miR-301b-3p, hsa-miR-424-5p, hsa-miR-4295, hsa-miR-433-3p, hsa-miR-454-3p, hsa-miR-497-3p, hsa-miR-503-3p, hsa-miR-7-2-3p, hsa-miR-758-3p, hsa-miR-759

microRNA set: DUSP19
